Organism: Caenorhabditis elegans
Source: WormEnrichr library GO Biological Process GeneRIF
Set type: genes linked to the term through PubMed papers that mention both

Genes (13):
- mir-51 (ncRNA)
- nid-1 (Nidogen)
- ist-1 (IRS-type PTB domain-containing protein)
- eff-1 (Protein kinase domain-containing protein)
- dpl-1 (Transcription factor dpl-1)
- acn-1 (Inactive angiotensin-converting enzyme-related protein)
- ced-7 (ABC transporter ced-7;ABC transporter domain-containing protein)
- tsn-1 (Staphylococcal nuclease domain-containing protein 1)
- mir-1 (ncRNA)
- let-7 (ncRNA)
- bed-3 (Zinc finger BED domain-containing protein 3)
- gsk-3 (Glycogen synthase kinase-3)
- unc-52 (Basement membrane proteoglycan;Basement membrane-specific heparan sulfate proteoglycan core protein;Ig-like domain-containing protein)

Gene list: ncRNA catabolic process (GO:0034661)
